# dlg5

Organism: Homo sapiens
Source: Harmonizome dataset GeneRIF Biological Term Annotations
Set type: biological term
Association: gene-biological term associations from literature-supported statements describing functions of genes
Measurement: association by literature curation

discs, large homolog 5 (Drosophila). This gene encodes a member of the family of discs large (DLG) homologs, a subset of the membrane-associated guanylate kinase (MAGUK) superfamily. The MAGUK proteins are composed of a catalytically inactive guanylate kinase domain, in addition to PDZ and SH3 domains, and are thought to function as scaffolding molecules at sites of cell-cell contact. The protein encoded by this gene localizes to the plasma membrane and cytoplasm, and interacts with components of adherens junctions and the cytoskeleton. It is proposed to function in the transmission of extracellular signals to the cytoskeleton and in the maintenance of epithelial cell structure. Alternative splice variants have been described but their biological nature has not been determined. [provided by RefSeq, Jul 2008] (NCBI Entrez Gene Database, 9231)

Genes (3):
NOD2, DLG5, TGFBR1
